Gene list: STK35 human kinase ARCHS4 coexpression
Species: Homo sapiens
Database: Enrichr library ARCHS4 Kinases Coexp
Set type: genes whose expression correlates most with the named gene across public RNA-seq samples
Resource: http://amp.pharm.mssm.edu/archs4

Genes (299):
TRRAP NUFIP2 NUP205 SEPHS1 SLC9A1 CNOT1 SCAF1 ZNF512B BAZ2A TACC3 FOXM1 BAG6 INCENP CNOT3 BRD4 URB2 PSMD3 PRR12 EPB41L2 KMT2D MDC1 MOGS RCC2 FOXK2 IPO4
HDLBP SF3B2 SLC6A6 SZRD1 TJP2 NOP9 BRD2 SLC1A5 SNRNP200 ISY1-RAB43 ARID3B TPX2 CLPTM1 MCM3AP CHD4 NMT1 HIRA DLST PIP5K1A GTF3C4 SCRIB PRPF8 HSPD1 PDCD11 TTLL12
CLUH CHAF1A TAF4 EP300 PHC1 PPP6R1 TMEM63B ASXL2 ATP11A HNRNPUL1 ZNF646 ESRP1 ACIN1 GANAB DNMT3B SMARCD1 HDGF JPT2 SRRM2 ZBTB12 CNOT11 FUS VARS1 B4GALT5 AXIN1
ICMT AP3D1 GBF1 CAD GNB1 SRF MTOR TAF15 MKI67 RAD23B SLC39A14 EEF2 TRIM71 DIAPH1 RRP1B RABL6 PRKDC CSE1L NUP188 CDK12 KDM3B SF3A1 ZC3H7B KLF16 NCAPG2
UBTF AHCY SLC7A1 SENP3 HHLA1 DCAF15 MTA1 LMNB1 SREBF2 TKT STAU1 BRPF3 CYP2S1 NSD2 PBX2 AMBRA1 LSR INTS1 USP7 SUPT6H PCDH1 CDC25A ANAPC1 IPO5 RFWD3
SRRT TAOK2 TCF3 ZNF592 CABIN1 TRAPPC10 TET3 EIF4EBP2 POLR2A MAML1 IGF2BP1 ADAR HTT JARID2 RCC1 LARP1 KDM2A KDM5C MAFG RBM12 SMPD4 FRAS1 AEN KDELR1 POM121C
RNF44 SMG7 STRN4 NACC1 AMER1 NELFB LMTK2 MLEC PTBP1 SMG5 RBPMS2 ASXL1 TICRR DHX38 ESPL1 UBR4 AARS1 RHO U2AF2 EPHB4 PACSIN2 UBFD1 GCN1 HNRNPAB AGO2
PODXL UBE3C MYBL2 POM121 ABL1 EIF3B FUBP3 SMARCC1 ARFGAP1 HASPIN ZDHHC5 ACLY DAZAP1 PHF8 HNRNPL ATF4 WDR5 SLC39A7 CPSF7 DDX39B SF1 SRCAP ERF MCM4 ZFP91
UBQLN4 IPO7 TEAD2 TTLL4 NCAPD2 CTNND1 GLYR1 CCAR2 ARHGAP35 PRRC2B TENT5B CSNK1G2 SEC16A ATXN7L3 SETD1A ATXN1L MAZ RANGAP1 CMTM4 USP36 SP1 LIN28A TMEM184B DIDO1 SND1
CCDC85C RCVRN ILRUN UNC119B SF3B3 FBXL19 TRAF7 GATAD2A CHD8 PRPF19 KPNB1 RRBP1 F11R PHF13 SERBP1 TCOF1 REXO1 SKI EPHA1 SFPQ KIFC1 KMT2B PCNX3 EIF3C TFDP1
C13orf42 YTHDF1 HYOU1 ANKRD52 UBAP2L SEPTIN9 HEATR1 LRRK1 DAG1 KCNV2 ZDHHC7 GTF3C1 UPF1 ATXN2L MYBBP1A LMNB2 CARM1 DDX42 TCF20 NSD1 IMPG1 CHERP MINK1 TM9SF4 HNRNPU
NOMO1 ILF3 TRAV21 SPINDOC ESRP2 SSRP1 TRIM28 HUWE1 RS1 PPRC1 FBRS BLTP2 NUP153 KHSRP EIF4G1 PRRC2A GTPBP1 PLAGL2 CDK16 CDC42BPB GNAT1 PTPRU CDCA5 GGA3
